recombinational interstrand cross-link repair
Macaca mulatta, Gene Ontology annotations

Removal of a DNA interstrand crosslink (a covalent attachment of DNA bases on opposite strands of the DNA) and restoration of the DNA by a mechanism that involves the exchange, reciprocal or nonreciprocal, of genetic material between the broken DNA molecule and a homologous DNA region.

Identifier: GO:0036298
Synonyms: recombination-dependent interstrand cross-link repair
Parent terms: is a recombinational repair; is a interstrand cross-link repair
Aspect: biological process
Evidence codes: IEA electronic annotation

Genes annotated directly (2):
- MCM8 (minichromosome maintenance 8 homologous recombination repair factor): involved in, IEA
- MCM9 (minichromosome maintenance 9 homologous recombination repair factor): involved in, IEA
